# Subparafascicular nucleus, parvicellular part

Organism: Mus musculus
Source: Enrichr library Allen Brain Atlas
Set type: genes expressed above or below the brain average in a brain structure
Resource: http://www.brain-map.org/

Up-regulated or higher (301):
Lcp2, Shisal1, Nr2f6, Secisbp2l, CLEC18B, Oprd1, Rilp, C6ORF120, Cdk1, Ddc, Gpr4, Stoml3, Tsga13, Zfp804a, Rgs8, Blm, Slitrk6, Vash2, Lss, Oaz3, Apln, Slc45a1, Galk2, Gdpd5, Stag3,
Krt79, Fkbp10, Plb1, Bpifb3, Prdm6, Pcolce2, Fpr2, Sytl3, Adamts19, Clec14a, Pcsk4, Ctrc, Slc6a3, Trpa1, Or51b6, Ghdc, Gabrd, Bicdl2, Tmem132c, Tff1, Ero1b, Ces5a, Clptm1l, Dusp12, Spns3,
Slc22a2, Rnase12, Ripply2, Apbb1ip, Plcb4, Rab38, Sftpd, Slc10a2, Slc12a8, C21ORF91, Asprv1, Srpk3, Or4k2, Lsm11, Slc25a38, Rims3, Or52i2, Abca1, Cbln4, Agfg1, Pms1, Slc6a16, ZNF416, Ncapg, Vwce,
P2rx7, Wipi1, Nkd1, Tcf7l1, Cavin4, Krt31, Srgap1, Opn1sw, Surf6, SLCO1B3, Rgs16, Shd, Cbln2, Zscan21, Glce, Dnajc3, Mepe, Shisa2, Atpaf1, C2ORF61, Cnksr3, Dytn, Cnga2, Lix1, Mical2,
Tmprss3, Gjc1, Pthlh, Th, Vgll1, Lrtm2, Clmn, Tbc1d22a, Adamts4, Sptlc2, Ywhaq, Cit, Ggps1, Sh3d19, Ints4, Ptpn4, Spats1, Adgrf5, Vac14, Socs6, Pdp1, Ddr2, Pbx3, Gfra4, Lhfpl2,
Lef1, Pstpip1, Fhdc1, Gtsf1l, Prkcd, Tmc5, Abhd12b, Gpr12, Cacnb2, Adamts15, Plxnb3, Rgr, Krt16, Pou4f3, Slc29a1, Nck1, Gdf11, Chrnb2, Vwde, Hes3, Mex3d, KIAA1804, Mef2a, Txnrd1, Tfcp2l1,
Slc16a11, S1pr2, Adgrv1, Wnt1, Utp11, Tor1b, Slc9a1, Lcn8, Cldnd2, Ybey, Zyg11a, Rab37, Fam76b, Isl2, Mex3c, Btbd16, Ift57, Dipk1c, Stxbp6, Tnfaip8l1, Lrrtm1, Rpgr, Nek11, ZNF665, Rrad,
AIM1, Ptpn3, Tspo2, Plcxd2, Fgf16, Tnnt1, Zdhhc22, Rpp25, Hsf2bp, Plekhg1, Rnf213, Plec, Irag1, Actl9, Fbxl12, Gata3, E2f2, Gpha2, Gal3st4, Ramp3, Sash1, Teddm1a, Slc12a2, Camsap1, C9ORF152,
Pla2g1b, Il9r, Cdkn2a, Zdhhc12, Lca5l, Epha1, Tanc1, Ptger4, Gabra4, Tyrp1, Nell1, Iqgap1, Rnf19a, Hoxb8, Ydjc, Grid2ip, Rhcg, Aldh1l1, Cenpp, Mynn, Gk, Hydin, Prmt7, Ube3d, Pabpc4l,
Slc4a9, Ppp3r2, Kirrel1, Chrnb3, Opn3, Irf2, Mpv17l2, Ehf, Hgsnat, Samd4, Sema5a, Nudt13, Depdc1b, Recql4, Axin2, Txk, Hnf4g, Ppp2r5d, C4ORF51, Mrgprf, Avil, Chrna4, Pom121l2, Cdc37, Il12a,
Vangl1, Gucy2c, Ube2i, Clcf1, Lypd6b, Cck, Xylt2, Thoc1, Amotl1, Csrp1, Zfp287, Il5, Tmem170, Barx1, Slc18a2, Cpne4, Lin28a, Gadd45b, Tmem82, Vav3, Ccdc60, Rbms3, Sycp1, Pdcd1, Ntng1,
Syt9, Nup210l, Emx1, Spats2l, Stx2, Rhbdl2, Amn, Klhl25, Itgae, Pakap, Entrep1, Ugt1a1, Eps8l1, Spock3, Wfdc1, Atad5, Tcf7l2, Ctps1, Gip, Adarb1, Gtf2h4, Tiprl, Efna4, Slc25a37, Arhgap29,
Cachd1

Down-regulated or lower (300):
Pygm Angptl4 Bola1 OR1S1 CYP2C18 Rfxank Bmp3 Ifne Gpam DEFB116 Nsun6 Hyls1 Ybx1 KIAA0101 Sema3a Nek8 Gimap4 P2rx2 Lrrk2 Thumpd2 Odad1 Cxcr1 Phf7 Eddm3b Sh3pxd2a
Mrpl24 Abhd2 Surf4 C12ORF60 Calr3 Rnf41 Adamts12 Epo Gsc Pak1ip1 Pgr Taok2 Cel Hoxd13 Vrtn Utp4 Rcor2 Akr1d1 Mrpl50 Kctd20 Cyb5rl Elf3 Klhl32 Hscb Smoc2
Cep55 Susd3 Slc44a5 Mgat2 Meig1 Katnal2 Tigd4 Dennd3 Nlrc3 Igsf6 Slc2a2 Onecut2 Gemin5 Fut4 Sim1 Rhoc Pak6 Pts Zdhhc18 Fosl1 Top2b Dtymk B3gnt7 Rpl35 Nup153
Sit1 Alpk2 Nrm Patl2 C2ORF81 Tmtc1 Wbp2nl Pik3c2a Exoc5 Birc5 Tbc1d8b Rpap1 Trem1 Gucy2d Kdm6a Rgs18 Cdca2 Ccdc83 Galnt7 Mcm9 Mrgprx3-ps Pax7 Ephx1 Ssbp3 Ss18
ZNF408 Mbd2 Ebpl Notch4 Ccdc73 Dennd2c Zfp628 Rgsl1 Tbx15 Chst10 Dars2 Fcho2 Guca1a Hunk ADH1C Cdc73 Pold4 Tada2b Cxcl2 Itgb5 Spmip8 Ccdc80 Zfp652 Filip1 Atf1
Pcdha7 Fst Atl2 Lrrc8a Ccl5 Ppwd1 Socs3 Hsf2 Zfp711 C1ORF228 Pigf Tmem74 Scn3a Ltc4s Cd300lf Amigo3 Liph Aspm Spmap2l Prpsap1 Aldh16a1 Bysl B3galt1 Klhl34 Eid2b
Grpel2 Smurf2 Lin9 Or10a2 Mapkapk3 Pcdhgb1 Pip Alpk3 Or51i2 Tnip3 Itfg2 Mrgprg Btg3 Mphosph10 Laptm4b Chpt1 Cul4b Lrrc58 Mars2 Atf5 Mxd1 Grm6 C12ORF71 Greb1l Ceacam19
Tpsg1 Birc3 Btg1 Zfp82 Nubp2 Tm2d2 Aox1 Scgb3a2 Terf2 Prss22 Dydc2 Dnttip2 Cd109 Psen1 Dtl Rb1cc1 Alppl2 Dnase1l1 Zfp503 Lep Cox17 C20ORF173 Hoxb1 Ccn4 Fxyd1
Krt20 Noxo1 Lgals3 Prlhr Rnf169 Or56a4 Arhgap19 Cyp2e1 Dpp3 Bsdc1 Avpr1a Rai14 Nanog Zcchc3 Mast4 Slc30a10 Syt5 Nagk Adra2c Cd80 Mlf1 Hpcal1 Gpr33 C1ORF115 Slc37a1
Rest Cfi Tcof1 Slc35d1 Plbd2 Fastkd5 Hebp2 Daxx Tmem121 Tex22 Slc67a2 Rnf186 Zfp865 Glod5 Boc Cyp24a1 C9ORF9 Slc39a12 Utrn Ltbp2 Psmb6 Hsd17b14 Ibsp Polq Nfil3
Rag2 Rev3l Or1d2 A4galt Cox6a1 Grem1 S100a6 Cox4i2 Rabl3 Cnot8 Zfp879 Axl Sall3 Sync Krt71 Rhbdf2 Bpifa3 Klk14 Cnga4 Tmem209 Epyc Rsad2 Galnt2 Ccl17 Ifit1
Dip2c Frem2 Catsper3 Acrv1 Mapk12 Bet1 Hmbs Hhat ZNF799 Btk Cd180 Nuf2 Fgf6 Gpx1 Rfc1 LOC102288414 Pdk4 Vangl2 Krtcap2 Ptger1 Xdh Tfap2b Kcnmb1 Spef2 Ctxn2
